Transcription factor: ZNF557 (zinc finger protein 557)
Species: Homo sapiens
Database: ChEA3 tissue library, innate immunity
Content: genes co-expressed with the factor in samples of this tissue

Co-expressed genes (300):
ZNF567, AP4S1, PDE6A, ZNF674, KIR3DX1, ZNF562, ZNF493, ZSWIM1, YAF2, HSD17B2, SLC27A5, SLC14A1, ZNF585B, CCDC125, ZNF121, KIAA2012, GABPB2, NANOG, POLN, ZNF383, LRRC2, TAF8, C4orf36, CHRM5, PLPP2,
NUGGC, CFAP92, SCLY, ZNF774, PCBD2, RP11-307A17.2, AKR1B15, KLRD1, TMEM213, ADGRD2, RP11-10O17.1, PXMP4, TMEM78, ZNF773, EFCAB12, FAM228B, DRC8, INTS6, MPV17L, ASPA, WHAMMP3, LDB3, HYKK, CYB5R5, PCSK7,
RAD51D, SLC35D4, GLB1L3, DLEU1, FBXO48, NOS1, RP11-111M22.2, ZNF37A, SFXN2, INO80C, RP11-483G21.3, TRIM73, TRAPPC3L, ZNF101, ELAPOR1, CNOT2, XRCC2, FAM221A, CCNB3P1, ZC3H11D, ZNF225, TFAP4, USP8, STPG1, RP11-157K17.5,
RP11-586D19.1, METTL8, ZNF850, DELEC1, DMAC2L, ASB18, GYG2P1, SPDYE1, EMCN, ABHD1, TIGD1, DENND2C, HELB, SLCO1A2, RP11-153I24.5, ZNF429, RP3-449O17.1, ZNF70, RNF222, ERVW-1, ZNF490, PKD1L2, FUT2, PCDHGA8, ZNF765,
PRSS27, HTN1, ALG14, SLC25A16, INPP5B, PCDHGA6, ZNF321P, MTO1, HINFP, CYP3A5, ZNF426, RP5-1000K24.2, RPL21P135, GSG1, AP002962.1, MLANA, MRPS17P1, CFAP221, ZNF440, ATP6V0A2, ABRAXAS1, EFCAB5, ZNF26, LINC02898, ZNF891,
C15orf40, TPH2, SLFN12L, MINAR2, FBXL18, GTF2IP7, CRYBB2P1, MMS22L, SUZ12P1, ARHGAP15, SLC1A6, CFAP69, CTD-2311M21.2, SLC60A2, RP11-252A24.2, SEPTIN14, GSTO2, KIN, TMEM40, AC004813.1, PUS7L, EYS, SACK1F, PRDM15, ZNF430,
GALR1, SCAND2P, RAD54L2, SPC25, LINS1, CFAP107, CDKL5, RHD, ZNF233, WTIP, CNGB1, LRRC37A, TCEANC, SH3TC2, CATSPER2, ZNF66, GADL1, CCT6B, CA5B, RP11-583F2.1, RP11-179A10.2, MOBP, ZNF506, SCNN1A, MDM4,
HERC2P8, SLC22A20P, CCDC122, PKD2L2, RPAP2, ZNF442, GNRHR2, PPP5D1P, MYCBPAP, RP11-749H20.3, LRRC74B, TSPAN10, TRIM72, RP11-44F14.1, CTD-2026D20.3, TPD52L1, TRMT10B, WDPCP, ACSBG1, LRRC57, ZNF552, CEACAM22P, C2CD3, PIGL, GOLGA2P5,
ZNF480, TMEM212, KCNV1, NPFFR1, NUP42, TMEM116, EFCAB3, KIAA1328, XPNPEP3, SEC14L6, MYLK3, RASEF, LMOD3, PGBD4, PROSER3, HERC2P5, CLN5, SLC9A4, ZNF665, FAM153CP, SHISA9, FOXL2NB, GP2, ZNF585A, CTCFL,
NPAP1, SPDYE3, ATP9B, CCDC169, MANSC1, CA5A, RP11-536C10.3, POTEC, PLXDC1, OPA3, CNOT7, IYD, SFTPB, RP11-515E23.1, TOR1AIP2, RP11-286N22.8, MTRFR, OR51E2, ZNF28, WFDC1, PDZD7, ADAM32, SLC25A45, AL136097.1, GPX2,
CYP4F3, FLJ42102, RP11-124L9.2, KIF6, PDE4C, ABHD18, GCNT3, CDKL1, RPL32P3, SENP5, SERTAD4BP, PER2, TOGARAM2, USHBP1, GPATCH1, BORCS8, DAND5, TMEM105, ANKS4B, EFCAB11, SLC25A21, OPRD1, TPTE2P1, LCLAT1, RHBG,
RP11-402K9.1, STAG3L3, ZNF595, RNF125, POLR2J3, FAM47E, MGAT4C, ZNF396, KCNJ14, ZNF486, SLC28A2, STEAP2, RAD51C, C16orf82, MPLKIP, RP11-1134I14.2, NOPCHAP1, MAP3K15, EFCAB6, DNAJC22, ZNF839, EML6, ACSM2B, GDPGP1, DNAH9
